regulation of smooth muscle cell-matrix adhesion
Macaca mulatta, Gene Ontology annotations

Any process that modulates the frequency, rate or extent of smooth muscle cell-matrix adhesion.

Identifier: GO:2000097
Parent terms: is a regulation of cell-matrix adhesion
Regulates: regulates smooth muscle cell-matrix adhesion
Child terms with annotated genes: positive regulation of smooth muscle cell-matrix adhesion (1); negative regulation of smooth muscle cell-matrix adhesion (2)
Aspect: biological process
Evidence codes: IEA electronic annotation

Genes annotated directly (1):
- PLAU (plasminogen activator, urokinase): involved in, IEA

Further genes annotated to more specific terms (3):
SERPINE1, APOD, EFEMP2
